tissue homeostasis
Bos taurus, Gene Ontology annotations

A homeostatic process involved in the maintenance of an internal steady state within a defined tissue of an organism, including control of cellular proliferation and death and control of metabolic function.

Identifier: GO:0001894
Parent terms: is a anatomical structure homeostasis; part of multicellular organismal-level homeostasis
Child terms with annotated genes: retina homeostasis (25); epithelial structure maintenance (22); maintenance of blood-brain barrier (3); maintenance of lens transparency (6); bone resorption (8); homeostasis of number of cells within a tissue (4); inhibition of non-skeletal tissue mineralization (1); cartilage homeostasis (1)
Aspect: biological process
Evidence codes: IEA electronic annotation; ISS sequence or structural similarity

Genes annotated directly (1):
- SCX (scleraxis bHLH transcription factor): involved in, ISS (occurs in connective tissue)

Genes annotated directly: involved in, IEA (5):
PRICKLE1, ASCL3, YAP1, BAP1, CD34

Further genes annotated to more specific terms (70):
A0AAA9SGM6, A0AAA9TJD5, ACP5, ADGRV1, ALDH1A1, ANGPT1, ANKH, BBS1, CDH23, CDHR1, CLRN1, CNGB1, COMP, CRB2, CXADR, DRAM2, F2R, FOXC1, FRAS1, FREM1, FREM2, GCNT2, GPR55, HSPB1, HTR4,
IL10RA, IL17A, IL7, ILDR1, INAVA, LSR, MIP, NFKBIZ, NOD2, NOTCH1, NPHP3, NXNL1, NXNL2, PBLD, PCDH15, PIWIL4, PKP3, POC1B, PROM1, PRRC1, PTK2B, RP1, RP1L1, RPE65, SLC28A2,
SLC2A1, SOD1, SRC, STRAP, TFF1, TFF2, TFF3, TJP2, TJP3, TLR9, TMEM216, TPP1, TRAF6, TUBA1A, TULP1, USH1C, USH1G, USP45, VPS13B, VSIG1
